Organism: Homo sapiens
Source: miEAA, MNDR precursor

microRNAs (18):
- hsa-mir-1180
- hsa-mir-1236
- hsa-mir-1247
- hsa-mir-1287
- hsa-mir-511
- hsa-mir-545
- hsa-mir-582
- hsa-mir-589
- hsa-mir-600
- hsa-mir-611
- hsa-mir-619
- hsa-mir-627
- hsa-mir-635
- hsa-mir-641
- hsa-mir-654
- hsa-mir-662
- hsa-mir-769
- hsa-mir-935

microRNA set: Creutzfeldt-jakob syndrome
